nitric-oxide synthase activity
Gallus gallus, Gene Ontology annotations

Catalysis of the reaction: L-arginine + n NADPH + n H+ + m O2 = citrulline + nitric oxide + n NADP+.

Identifier: GO:0004517
Synonyms: nitric oxide synthase activity
Parent terms: is a oxidoreductase activity, acting on paired donors, with incorporation or reduction of molecular oxygen, NAD(P)H as one donor, and incorporation of one atom of oxygen
Aspect: molecular function
Evidence codes: IBA biological aspect of ancestor; IEA electronic annotation; ISS sequence or structural similarity

Genes annotated directly (3):
- NOS1 (nitric oxide synthase 1): enables, IEA; IBA
- NOS2 (nitric oxide synthase 2): enables, IEA; IBA; ISS
- NOS3 (nitric oxide synthase 3): enables, IEA
